Kinase: STK32B (serine/threonine kinase 32B)
Species: Homo sapiens
Database: KEA3, STRING library
Content: functional partners from STRING

Associated proteins (922):
GHR CDK18 RRAD PPP2R5C FOXE3 EHMT1 CDK1 PPP2R2A STK36 DNAH3 HECTD1 MAP2K2 GNA13 GNAS WWP2 E2F3 IL4 MACF1 EPHB1 EIF3CL TYRO3 PPM1B DYRK3 PNMA8B TRPA1
CREB5 SMAP2 ATF3 SETMAR CNPPD1 TEN1-CDK3 FOXE1 SATB2 GUCY1A1 PHLPP2 MAPK6 FOXD1 SLC2A9 NPR3 PTER P2RX5 TBC1D31 LRRC61 SCAP RAP2B USH1G ANKDD1B KRAS ARL17A NUBP1
TRIOBP GEMIN4 IP6K2 LAMP3 TCEANC RBL1 ANKRD60 HSFX1 PLEKHA5 BATF2 ADCY9 REM2 FOXC1 GNAL CDKL1 JAG2 TRANK1 CACUL1 GABRB3 TBX10 PPARGC1A PIK3R1 ACVRL1 FAM131B FOSL1
PSMD4 CACNB1 BATF3 MAPK10 ACVR1B NTRK3 E2F5 SLC2A13 RPS6 MELK SLC43A2 MAF1 LRRK1 DPYSL5 DDIT4L TPTE2 IRF6 F13A1 MAGI3 FOXD3 DNALI1 MAPT XRCC4 HTR3B MTOR
SUOX UBE3B FOXG1 RAB11B MACROD2 SFN STK17A GPD1 MYLK4 RASL11B SPTBN5 FOXO4 PRKACA EXOSC2 NUBP2 SERPINA11 BATF CD68 MRPS7 EGLN2 TEAD3 PLEKHA7 YWHAH ZMYND15 LAMP5
ANKS1A DIRAS1 PAPPA PNCK ADCY10 PCP4 ACER2 MAPK11 SOD1 PCDHB15 PPP5D1P CUL3 YWHAB PPP3CC UBE3A MAP2K5 UPK2 CDK15 OR5A1 PIK3C3 RABGEF1 ATP2A1 PITRM1 PRKAB2 SLC2A12
FOXS1 E2F4 PI4KB STK39 BEX2 ERAS PIK3C2A AKT2 PIK3CG IPMK TRRAP MAP2K4 MLST8 JDP2 MAPK14 GNAI2 NPRL2 FOXA2 SERPINA9 LRRC4B ZBED10P EIF2AK1 GAS7 UQCRFS1 APLP1
DIP2A GOLM2 ORMDL1 SHANK1 MAPK12 KDM4E GDF6 CDK14 GNAO1 SDC2 GUCY2D EBF4 PSME2 NRAS AURKC TP63 MAGI2 HSFX2 BAG3 PPP2CA RAB3B MAP4K2 VPS11 HUWE1 ADCY6
TSC22D4 PIK3C2B FOSL2 CPLANE2 VPS36 ADCY5 ARF3 MSX1 YWHAG BOLA2 DACH1 PSKH2 GSK3A AURKB HDAC4 CC2D1A LYSMD4 FOXL1 PKMYT1 SGMS2 ADTRP SH3PXD2B ARRDC4 BRD2 TCEA1
MXRA5 DOCK1 EXOSC6 GNA12 CCNB2 STK38L KANK2 PAK2 CDK6 ANK2 CAMK1D GDF9 ANKEF1 STC2 IDH3G GNAT1 EXOSC3 DIP2C EXOSC8 LEF1 CHRFAM7A FOXF2 STK35 EXOC1 RAB11A
ZBTB49 MTDH MYO1E CCDC9B DR1 RHOBTB1 YIPF5 SLC2A6 PRKAR2A THRA MATK PRKAR1A PPP1R9B GNAI1 WWC3 ADCY2 DIRAS2 NME5 DNAJC6 GEM KREMEN1 APLP2 EEFSEC PLCE1 MAP3K4
MAPK8 MAP2K1 PPP6C ARL17B HSF2 EPHA10 DPP10 PAIP1 RUNDC1 CHEK1 SMYD1 MIB1 DRICH1 PHLDA3 VPS18 RASL10A PRKACB RASL12 COASY SOD3 CAMK4 RNF180 ATF2 FOXN2 NEK7
PDK1 LRRK2 PAK1 RAP2A RHOT2 BRPF3 TPT1 FOXA1 FAM20A LAMP1 CNBD2 CDC25B DPYSL2 SMURF1 PIM2 GPR39 PDK2 MLLT6 PRKAB1 GPD1L MSX2 TRPS1 FOXK1 RASD2 KAT2A
NEFM ANKRD44 PHF14 RAP1A TNS3 BEX1 TSC1 PPP1CB BANP CLK4 RPL8 PPP1R12A HERC4 EVC TTC28 BCKDK FOXN4 FOXP4 KANK3 SHISA9 EPB41L3 ADCY7 LINGO1 SH3BGRL2 CDC25A
QSOX2 PPP3CA FOSB SHANK2 DOCK3 PRKAR1B MYO1F ZW10 RRAGA RPS19 TCEA2 ZNF569 KANK4 CAT B3GLCT CERS6 SNCA TSSK1B TPPP3 FOXJ2 FAM131C LRRC4C GNAT2 PRPF8 SLC2A8
ANKRD61 STK38 ITCH PLAAT1 ANK3 EPHA8 RRAGB CHRNA7 FOXP3 KDM4C ACVR2B SRCIN1 RRAS CDKL4 MTHFR TSSK6 CRHR1 EIF4G1 PPP1CC ANKDD1A GLI2 ORMDL3 GRXCR2 CDK5 PSMD3
TMEM88 AZGP1 RALY EGLN3 FOXN3 CDKL2 BDP1 ADCY4 PPP2R2B SMYD3 CASKIN1 SMURF2 BMP4 NEK6 PACSIN1 ARRDC1 STK3 PSMD10 PSPH YWHAQ BRPF1 MLLT10 IGBP1 HECTD3 CUL1
FOXI3 TRMO GGT5 MYCBP2 SMPD2 DOCK2 ATG9A BRD1 KAT2B RERGL APP NEDD4L EEF2K REV1 RIT2 ARRDC5 RHOT1 PPP3CB JADE1 LOC102724560 NIM1K TMEM154 RPS27A PIDD1 SUSD3
FOS BRD3 RHNO1 PPP2R5B MAPK13 STK40 GSK3B ARF4 TNS2 PLK1 ANKS1B TXNIP GREB1L FXYD2 SCUBE2 PPRC1 TGFA WWTR1 NUDT9 SGK2 GUCY2C CIT GHITM MKNK2 ANKLE1
HIPK1 RASSF7 TERT ABLIM1 EPHA6 PIK3R5 PTEN WNT5A LYAR MICAL3 ABLIM3 SLF1 FOXI2 FOXJ3 CD44 RAB8B SETD2 PUDP INSR STK17B NSD3 RASL11A CDA TRHR MYH9
ADGRD1 PRKX PRKAR2B STX18 KDM4A GNA11 HSF4 CDK10 GUCY1B1 CASKIN2 PIM3 CBX2 KLF15 BRD4 PAK3 DNAI7 IDH3B PAG1 PPP2R2D ECT2 SPRY2 RB1 TNFRSF21 PDK4 APOBR
HEMGN ACVR1 SLC2A10 C1orf198 FOXQ1 DYRK1A CD300LD-AS1 SP100 MAP3K8 DERL2 AKT3 PCNT GSTZ1 HUNK TRIB1 RPL17 AFAP1 CERS5 CUBN UBE3C TP53RK ADAMTS14 SCAND3 STK4 CDK17
PPEF1 APPL1 TMC2 FOXO6 YIPF7 PI4KA HECTD2 TSC22D1 TECRL SNCAIP EHMT2 ZNF385B MED26 CERS2 AKT1 IGF1R FOXR2 ABCA4 DYRK4 WWP1 NUDT12 TIE1 PLSCR2 PPP2CB YWHAE
UQCC1 FOXC2 WNT3A NRXN1 HACE1 FOXK2 STK24 MAPK4 TSC2 DPYSL4 EGLN1 MAP4K5 CDK7 ELOVL4 RAB39B FOXB1 TOMM40L PPP2R5A NTRK2 PLA2G4A EDAR MKNK1 PDPK1 TEAD1 RFC4
MYO6 TSSK2 NMT1 GAK FOXD4L3 PAX1 ANKRD42 RHEBL1 AIG1 ANKRD65 FLII FOXH1 EYA1 PHLPP1 ADAM28 SMYD5 KANK1 NF1 MIB2 RAI14 CDK3 ULK3 PPP1R12C TNS1 TNKS2
CDK16 DAPK2 TCEANC2 RAP2C CIB2 ADCY1 FOXD4L1 ASCC1 NEK2 EXOC6B EIF3F PDE11A HERC3 MTSS1 NEDD4 ARF5 DOCK5 EIF4G2 IGSF10 TNKS NPR2 MAGI1 CDKN2A RASD1 PINK1
DKK2 SMG1 CDK2 LONRF2 BOLA2B SAMM50 CTNNA3 ARL11 ORMDL2 REM1 HECW2 GNB4 SCD5 CAMK1 STEAP1 MAPK3 ADGRG2 GUCY2F DYRK1B GNAZ EWSR1 TSC22D3 MRAS EPHA5 AREL1
RAB39A HIPK4 ANKRD27 ULK2 FOXD2 TPTE CSMD1 KDM4B DDIT4 SYTL5 RALB PRKCI MAFB ALDOA C1orf116 GNAQ PPP2R5D RTN4IP1 PASK RAB12 HDAC2 CYP1A1 PCED1B MAPK9 GRM2
TEAD2 PPP5C RAP1B KIF5C STK26 HSF1 DYRK2 CCSER1 GNB5 FOXB2 SPAG6 PRKAA2 ATF7 DOCK4 ATR CDC25C SUB1 C18orf32 PIK3CB E2F1 FOXN1 PRKACG ULK1 SMYD2 E2F7
MRPL2 ACER1 TRIP12 CNTNAP2 PCDH12 LAMP2 DPYS EIF2S2 FOXD4L6 FOXJ1 GNAT3 RRAS2 PIK3C2G JAZF1 RNASEL PCDHGB7 FOXO3 YAP1 SCD GAPVD1 ADGRL2 HJV TSC22D2 CHADL GNAI3
E2F8 PRKDC ADCY3 INSRR IP6K3 CSK STK25 ANKRD53 PIK3CA PSKH1 FOXP1 PDIK1L GNB1 SPOCK3 ADH1C MAP3K21 ALX4 NDST4 JAKMIP2 TCEA3 SIRT5 FTO RALA HIPK2 MAPK7
PRKCZ UBR5 HMOX2 TSSK3 YWHAZ EIF3H FOXL2 ARHGAP25 CRMP1 GNA14 HBS1L HDAC1 TTR LRIG2 DAPK3 PDZRN4 PPEF2 FOXD4 SCN3B FOXO1 ESM1 CERS3 CDKN2B MPZL3 SLC8A3
FOXF1 MAPK1 E2F6 MOS PDK3 PPP4C ANK1 PPP1CA CERS4 DIP2B EVC2 WWC1 MAPKAP1 ARF1 SUV39H2 MAP4K1 PPM1F FOXD4L4 KDM4D NPC1L1 PRKAA1 AIFM3 NUAK1 FA2H FOXI1
RIT1 PPP1R12B JADE3 IRAK4 BCL11B HECW1 SUFU E2F2 HRAS CDK4 PCDHGA3 ACER3 IER5 DERA BCL3 SH3PXD2A JADE2 GAPDH POU3F1 ARRDC2 MAPKAPK3 TXNL1 NECTIN1 CAMK1G CORO2B
PLPPR1 GNB2 HDAC8 PPP2R5E MAGIX ASB7 C22orf42 MRPL36 GUCY1A2 MAST1 BMPR1B SUMO1 STK11 LYN FBXL7 PDS5B A1BG-AS1 NPC1 ARRDC3 PIK3CD ADCY8 HIPK3 TEAD4 RERG RHEB
TRPM2 RPL7 EIF4G3 FOXA3 EXOSC4 FOXM1 FOXP2 SUV39H1 GNB3 SMYD4 ANKAR HERC5 MAPK15 RPS5 MCC CASC3 WDR1 SIRT1 GNA15 TSSK4 PHKG1 TECTA SOD2 NPR1 PIM1
RBL2 HERC6 WNT11 RICTOR ZNF236 GAPDHS EZH2 HDAC3 WWC2 ZFAT RPTOR FOXD4L5 IP6K1 FOXR1 RIPK4 NEK9 EIF3C TRIB3 ZNF202 RASL10B TRIB2 DIRAS3
